Organism: Homo sapiens
Source: CellMarker 2.0
Tissue: Adrenal gland
Condition: normal

Marker genes (9):
- ASXL3 (ASXL transcriptional regulator 3): experiment (PMID 34493726)
- BCL11A (BCL11 transcription factor A): experiment (PMID 34493726)
- ERBB3 (erb-b2 receptor tyrosine kinase 3): experiment (PMID 34493726)
- LGR5 (leucine rich repeat containing G protein-coupled receptor 5): experiment (PMID 34493726)
- NF1 (neurofibromin 1): experiment (PMID 34493726)
- POU6F2 (POU class 6 homeobox 2): experiment (PMID 34493726)
- RTTN (rotatin): experiment (PMID 34493726)
- SOX5 (SRY-box transcription factor 5): experiment (PMID 34493726)
- SOX6 (SRY-box transcription factor 6): experiment (PMID 34493726)

Cell type: Progenitor cell, Adrenal gland
Cell Ontology: CL:0011026
Papers: Single-nuclei transcriptomes from human adrenal gland reveal distinct cellular identities of low and high-risk neuroblastoma tumors. Nature communications 2021 (PMID 34493726)
